# premature actomyosin contractile ring contraction

Organism: Schizosaccharomyces pombe
Source: PomBase single-locus phenotype annotations

A cellular process phenotype observed in the vegetative growth phase of the life cycle in which actomyosin contractile ring contraction begins earlier than normal, e.g. before the mitotic spindle has completely disassembled. Contractile ring contraction is the part of cytokinesis in which the actomyosin contractile ring constricts.

Genes whose perturbation gives this phenotype (3):
- cdc8 (tropomyosin): cdc8-27 (amino_acid_mutation, Not assayed or wild type, microscopy) PMID:20110347
- myo2 (myosin II heavy chain myo2): myo2-E1 (amino_acid_mutation, Not assayed or wild type, microscopy) PMID:20110347; myo2-S1444D (amino_acid_mutation, Not assayed or wild type, microscopy) PMID:19570908
- shk1 (PAK-like kinase Shk1): shk1-M460G (amino_acid_mutation, Not assayed or wild type, microscopy) PMID:19029336

Further genes annotated to more specific terms (1):
aip1

Identifier: FYPO:0004430
Synonyms: advanced actomyosin contractile ring contraction; decreased dwell time before actomyosin contractile ring contraction; premature actomyosin contractile ring constriction; premature actomyosin contractile ring contraction during vegetative growth; premature contractile ring contraction; premature cytokinetic contractile ring contraction
Parent terms: is a abnormal actomyosin contractile ring contraction
Child terms with annotated genes: premature actomyosin contractile ring contraction with increased contraction rate (1)
